osteosclerotic metaphyseal dysplasia
Homo sapiens, Rat Genome Database disease ontology annotations

A metaphyseal dysplasia that is characterized by distinctive radiographic changes, including osteosclerosis localized predominantly to the metaphyses of the long bones and that has material basis in homozygous mutation in the LRRK1 gene on chromosome 15q26.

Identifier: DOID:0081111
Synonyms: LRRK1-RELATED CONDITION; OSMD
Parent terms: is a autosomal recessive disease; is a metaphyseal dysplasia; is a osteosclerosis; is a Muscle Hypotonia; is a Developmental Disabilities
Evidence codes: IAGP association of genotype and phenotype

Genes annotated directly (1):
- LRRK1 (leucine rich repeat kinase 1): IAGP from ClinVar; IAGP from OMIM; IAGP from ClinVar PMID:25741868; 1 more
